Compounds and their targets, Probes & Drugs
Organism: Homo sapiens

PD194461: SFN (stabiliser; covalent)
PD194462: SFN (stabiliser; covalent)
PD194463: SFN (stabiliser; covalent)
PD194464: SFN (stabiliser; covalent)
PD194465: SFN (stabiliser; covalent)
PD194466: SFN (stabiliser; covalent)
PD194467: SFN (stabiliser; covalent)
PD194468: SFN (stabiliser; covalent)
PD194469: SFN (stabiliser; covalent)
PD194470: SFN (stabiliser; covalent)
PD194471: SFN (stabiliser; covalent)
PD194487: SFN (stabiliser; covalent)
PD194488: SFN (stabiliser; covalent)
PD194513: SFN (stabiliser; covalent)
PD194514: SFN (stabiliser; covalent)
PD194515: SFN (stabiliser; covalent)
PD194516: SFN (stabiliser; covalent)
PD194517: SFN (stabiliser; covalent)
PD194518: SFN (stabiliser; covalent)
PD194519: SFN (stabiliser; covalent)
PD194558: SFN (stabiliser; covalent)
PD194609: SFN (stabiliser; covalent)
PD194610: SFN (stabiliser; covalent)
PD194611: SFN (stabiliser; covalent)
PD194612: SFN (stabiliser; covalent)
PD194613: SFN (stabiliser; covalent)
PD194644: SFN (stabiliser; covalent)
PD194646: SFN (stabiliser; covalent)
PD194647: SFN (stabiliser; covalent)
PD194710: SFN (stabiliser; covalent)
PD195051: SFN (stabiliser; covalent)
PD195054: SFN (stabiliser; covalent)
PD195055: SFN (stabiliser; covalent)
PD195060: SFN (stabiliser; covalent)
PD195065: SFN (stabiliser; covalent)
PD195066: SFN (stabiliser; covalent)
PD195069: SFN (stabiliser; covalent)
PD195130: SFN (stabiliser; covalent)
PD195131: SFN (stabiliser; covalent)
PD195143: SFN (stabiliser; covalent)
